Gene list: intrinsic apoptotic signaling pathway by p53 class mediator
Species: Homo sapiens
Database: Harmonizome dataset GO Biological Process Annotations
Description: A series of molecular signals in which an intracellular signal is conveyed to trigger the apoptotic death of a cell. The pathway is induced by the cell cycle regulator phosphoprotein p53, or an equivalent protein, and ends when the execution phase of apoptosis is triggered. (Gene Ontology, GO_0072332)
Link: http://amigo.geneontology.org/amigo/term/GO:0072332
Set type: biological process
Association: gene-biological process associations from curated gene annotations
Measurement: association by literature curation

Genes (47):
HIPK1, FHIT, CDIP1, MSH2, SHISA5, PMAIP1, PML, EP300, RPS27L, BOK, PERP, DDIT4, HINT1, DDX5, WWOX, HIPK2, NUPR1, ZNF385B, TMEM109, AEN, PYCARD, BAX, BCL3, PDK2, TP63,
STK11, PGAP2, SIRT1, MYBBP1A, SNW1, E2F1, PHLDA3, BRCA2, TOPORS, RRP8, E2F2, PPP1R13B, DYRK2, BAG6, EDA2R, TP53BP2, CDKN1A, USP28, IFI16, JMY, TP53, TP73
